# protein tyrosine phosphatase activity

Organism: Drosophila melanogaster
Source: Gene Ontology annotations
Aspect: molecular function
Evidence codes: EXP inferred from experiment; IBA biological aspect of ancestor; IDA direct assay; IEA electronic annotation; IGI genetic interaction; IKR key residues; IMP mutant phenotype; ISS sequence or structural similarity; TAS traceable author statement

Catalysis of the reaction: protein tyrosine phosphate + H2O = protein tyrosine + phosphate.

Genes annotated directly (14):
- Cdc14 (Cell division cycle 14): enables, IEA; ISS
- CG13197 (uncharacterized protein): enables, IEA; ISS
- eya (eyes absent): enables, EXP PMID:14628052; IEA; IBA
- Lar (Leukocyte-antigen-related-like): enables, IDA PMID:21931847; IEA; IBA
- MKP-4 (MAPK Phosphatase 4): enables, EXP PMID:18456458; IEA
- Mkp3 (Mitogen-activated protein kinase phosphatase 3): enables, EXP PMID:11742539; EXP PMID:15033693; IEA
- primo-1 (primo-1): enables, IDA PMID:33372666; IEA
- primo-2 (primo-2): enables, IDA PMID:10675607; IEA; IBA
- Ptp52F (Protein tyrosine phosphatase 52F): enables, IDA PMID:22780963; IEA; IBA
- Ptp61F (Protein tyrosine phosphatase 61F): enables, EXP PMID:12014990; IMP PMID:17804420; IDA (has input InR; part of negative regulation of insulin receptor signaling pathway) PMID:21707536; IMP (has input InR; part of negative regulation of insulin receptor signaling pathway) PMID:23339871; 4 more
- Ptp99A (Protein tyrosine phosphatase 99A): enables, IDA PMID:21931847; IEA; IBA; ISS PMID:1662390
- Ptpmeg (Protein tyrosine phosphatase Meg): enables, IDA (has input Eps-15) PMID:25263444; IEA; IBA
- stg (string): enables, IDA PMID:1655274; IEA; IBA
- twe (twine): enables, IEA; IBA; ISS PMID:1286615; ISS PMID:1606618

Genes annotated directly: enables, IEA (12):
CG15528, CG3632, CG7378, csw, EDTP, Mkp, mRNA-cap, mtm, Mtmr6, PTPMT1, puc, ssh

Genes annotated directly: enables, IEA; ISS; IBA (5):
CG10089, CG14297, Ptpmeg2, PRL-1, Ptp4E

Genes annotated directly: enables, IEA; IBA (5):
Ptp69D, Pten, PTP-ER, CG42327, Ptp10D

Shown not to apply (7):
- Argp (Arginine phosphatase): enables, IKR PMID:25771859
- CG14411 (uncharacterized protein): enables, IKR PMID:25771859
- CG5026 (uncharacterized protein): enables, IKR PMID:25771859
- IA-2 (IA-2 protein tyrosine phosphatase): enables, IKR PMID:25771859
- mop (myopic): enables, IKR PMID:25771859
- Ptp36E (Protein tyrosine phosphatase 36E): enables, IKR PMID:25771859
- Sbf (SET domain binding factor): enables, IKR PMID:25771859

Identifier: GO:0004725
Parent terms: is a phosphoprotein phosphatase activity
Child terms with annotated genes: non-membrane spanning protein tyrosine phosphatase activity (8); transmembrane receptor protein tyrosine phosphatase activity (7); protein tyrosine phosphatase activity, metal-dependent (1); MAP kinase tyrosine phosphatase activity (2)
